Organism: Homo sapiens
Source: Enrichr library HuBMAP ASCT plus B augmented w RNAseq Coexpression
Set type: marker genes of a cell type
Resource: https://hubmapconsortium.github.io/ccf-asct-reporter/

Genes (98):
ABI3BP ACTA2 ADAM33 ADAMTS12 ADAMTS2 ADAMTS5 ADAMTSL1 ADGRL4 ANGPTL2 ASPN BGN C1QTNF5 C1R C1S CALD1 CCDC80 CDH11 CDH13 COL12A1 COL14A1 COL15A1 COL16A1 COL1A1 COL1A2 COL3A1
COL4A1 COL4A2 COL5A2 COL5A3 COL6A1 COL6A3 CRYAB DCN DDR2 DKK3 DPT ECM2 EDNRA FAP FBN1 FBXL7 FGF7 FIBIN FMOD FN1 FNDC1 FSTL1 GLT8D2 HMCN1 HSPB2
HSPB6 HTRA1 IGFBP7 ISLR ITGBL1 LAMA2 LAMA4 LMOD1 LOC105376081 LOX LTBP2 LUM MEDAG MFAP4 MMP2 MRGPRF MXRA5 NNMT NTM OLFML3 PAM PAMR1 PCDH18 PDGFRA PDGFRB
PLSCR4 PODN POSTN PRKG1 PRRX1 SEMA5A SGCD SLIT3 SNAI2 SPARC SRPX SRPX2 SSC5D SULF1 SVEP1 SYNC SYNPO2 TEK THBS2 THY1 TIMP3 TMEM47 TNC

Gene set: Exc L3 Themis Enpep (id:202)
